dopaminergic synapse
Rattus norvegicus, Gene Ontology annotations

A synapse that uses dopamine as a neurotransmitter.

Identifier: GO:0098691
Parent terms: is a synapse
Aspect: cellular component
Evidence codes: EXP inferred from experiment; IDA direct assay; IEA electronic annotation; ISO sequence orthology; ISS sequence or structural similarity

Genes annotated directly (5):
- Adra1a (adrenoceptor alpha 1A): is active in, IDA (part of striatum) PMID:22588352
- Chrna3 (cholinergic receptor nicotinic alpha 3 subunit): is active in, EXP (part of striatum) PMID:12065717; IDA (part of striatum) PMID:12065717
- Chrna6 (cholinergic receptor nicotinic alpha 6 subunit): is active in, ISS; ISO
- Slc18a2 (solute carrier family 18 member A2): is active in, IDA (part of striatum) PMID:8753875; IDA (part of ventral tegmental area) PMID:8753875; ISO
- Slc6a3 (solute carrier family 6 member 3): is active in, IDA (part of midbrain) PMID:8551328

Genes annotated directly: is active in, ISO (10):
- Chrna5 (cholinergic receptor nicotinic alpha 5 subunit)
- Atg7 (autophagy related 7)
- Sv2c (synaptic vesicle glycoprotein 2c)
- Slc10a4 (solute carrier family 10, member 4)
- Rab3b (RAB3B, member RAS oncogene family)
- Chrna4 (cholinergic receptor nicotinic alpha 4 subunit)
- Chrnb2 (cholinergic receptor nicotinic beta 2 subunit)
- Drd3 (dopamine receptor D3)
- Syt11 (synaptotagmin 11)
- Septin4 (septin 4)

Genes annotated directly: is active in, IEA; ISO (7):
Flot1, Adra2a, Vps35, Drd2, Nlgn2, Prkn, Chrnb3
